Organism: Canis lupus familiaris
Source: Gene Ontology annotations
Aspect: cellular component
Evidence codes: IBA biological aspect of ancestor; IEA electronic annotation

Genes annotated directly (6):
- EMC7 (ER membrane protein complex subunit 7): part of, IEA
- EMC1 (ER membrane protein complex subunit 1): part of, IEA
- EMC10 (ER membrane protein complex subunit 10): part of, IEA
- EMC8 (ER membrane protein complex subunit 8): part of, IEA; IBA
- EMC6 (ER membrane protein complex subunit 6): part of, IEA; IBA
- EMC9 (ER membrane protein complex subunit 9): part of, IEA; IBA

Genes annotated directly: part of, IBA; IEA (5):
- EMC2 (ER membrane protein complex subunit 2)
- EMC3 (ER membrane protein complex subunit 3)
- EMC4 (ER membrane protein complex subunit 4)
- LOC481017 (ER membrane protein complex subunit 2-like)
- MMGT1 (membrane magnesium transporter 1)

GO term: EMC complex
A transmembrane protein complex located in the endoplasmic reticulum (ER) involved in the insertion of newly synthesized proteins in the membrane of the ER. In S. cerevisiae, it has six members: EMC1, EMC2, AIM27, EMC4, KRE27, and EMC6.
Identifier: GO:0072546
Parent terms: is a membrane protein complex; is a endoplasmic reticulum protein-containing complex; part of endoplasmic reticulum membrane
